Gene list: TG(22:5(4Z,7Z,10Z,13Z,16Z)/24:0/22:6(4Z,7Z,10Z,13Z,16Z,19Z))
Species: Homo sapiens
Database: Harmonizome dataset HMDB Metabolites of Enzymes
Link: http://www.hmdb.ca/metabolites/HMDB54963
Set type: metabolite
Association: protein-metabolite associations by manual literature curation
Measurement: association by literature curation

Genes (34):
- CPT1A (carnitine palmitoyltransferase 1A)
- LIPG (lipase G, endothelial type)
- CD36 (CD36 molecule (CD36 blood group))
- LPL (lipoprotein lipase)
- APOC3 (apolipoprotein C3)
- MOGAT1 (monoacylglycerol O-acyltransferase 1)
- CES1 (carboxylesterase 1)
- MGLL (monoglyceride lipase)
- PNLIPRP1 (pancreatic lipase related protein 1)
- CEL (carboxyl ester lipase)
- LIPC (lipase C, hepatic type)
- PNLIPRP2 (pancreatic lipase related protein 2 (gene/pseudogene))
- APOE (apolipoprotein E)
- PLB1 (phospholipase B1)
- DGAT1 (diacylglycerol O-acyltransferase 1)
- APOB (apolipoprotein B)
- PNPLA4 (patatin like domain 4, phospholipase and triacylglycerol lipase)
- APOA1 (apolipoprotein A1)
- LIPF (lipase F, gastric type)
- PNLIP (pancreatic lipase)
- APOA5 (apolipoprotein A5)
- LIPE (lipase E, hormone sensitive type)
- APOA4 (apolipoprotein A4)
- CPT1B (carnitine palmitoyltransferase 1B)
- DGAT2 (diacylglycerol O-acyltransferase 2)
- PNPLA3 (patatin like domain 3, 1-acylglycerol-3-phosphate O-acyltransferase)
- LIPA (lipase A, lysosomal acid type)
- P4HB (prolyl 4-hydroxylase subunit beta)
- MTTP (microsomal triglyceride transfer protein)
- MOGAT3 (monoacylglycerol O-acyltransferase 3)
- SLC27A1 (solute carrier family 27 member 1)
- MOGAT2 (monoacylglycerol O-acyltransferase 2)
- CETP (cholesteryl ester transfer protein)
- CPT2 (carnitine palmitoyltransferase 2)
